Organism: Mus musculus
Source: miEAA, miRTarBase mature

microRNAs (11):
- mmu-miR-297b-3p
- mmu-miR-323-3p
- mmu-miR-350-3p
- mmu-miR-377-3p
- mmu-miR-466a-3p
- mmu-miR-466d-3p
- mmu-miR-466e-3p
- mmu-miR-466n-3p
- mmu-miR-467f
- mmu-miR-467g
- mmu-miR-669m-3p

microRNA set: Ehf
